microRNA set: Renal cell carcinoma
Species: Rattus norvegicus
Database: miEAA, KEGG mature

microRNAs (16):
- rno-miR-107-3p
- rno-miR-34a-5p
- rno-let-7a-5p
- rno-miR-433-3p
- rno-miR-30c-1-3p
- rno-miR-208b-3p
- rno-miR-29b-3p
- rno-miR-200a-3p
- rno-miR-290
- rno-miR-124-3p
- rno-miR-206-3p
- rno-miR-384-5p
- rno-miR-150-5p
- rno-miR-19b-3p
- rno-miR-29a-3p
- rno-miR-203a-3p
